GO term: protein-transporting ATPase activity
Species: Mus musculus
Database: Gene Ontology annotations
Description: Primary active carrier-mediated transport of a protein across a membrane, driven by the hydrolysis of the diphosphate bond of inorganic pyrophosphate, ATP, or another nucleoside triphosphate. The transport protein may or may not be transiently phosphorylated, but the substrate is not phosphorylated.
Identifier: GO:0015450
Synonyms: protein translocase activity
Parent terms: is a transmembrane protein transporter activity; is a ATPase-coupled transmembrane transporter activity
Aspect: molecular function
Evidence codes: ISO sequence orthology

Genes annotated directly (1):
- Tomm20 (translocase of outer mitochondrial membrane 20): enables, ISO
